regulation of glucose metabolic process
Arabidopsis thaliana, Gene Ontology annotations

Any process that modulates the rate, frequency or extent of glucose metabolism. Glucose metabolic processes are the chemical reactions and pathways involving glucose, the aldohexose gluco-hexose.

Identifier: GO:0010906
Synonyms: regulation of glucose metabolism
Parent terms: is a regulation of carbohydrate metabolic process; is a regulation of small molecule metabolic process
Regulates: regulates glucose metabolic process
Child terms with annotated genes: regulation of gluconeogenesis (4); positive regulation of glucose metabolic process (4)
Aspect: biological process
Evidence codes: IBA biological aspect of ancestor; IMP mutant phenotype

Genes annotated directly (2):
- AT1G01320 (Tetratricopeptide repeat (TPR)-like superfamily protein): acts upstream of or within, IMP PMID:32897834
- PDK (pyruvate dehydrogenase kinase): involved in, IBA

Further genes annotated to more specific terms (4):
- SNF4 (sucrose nonfermenting-like protein)
- SSP4 (SCP1-like small phosphatase 4)
- SSP4b (SCP1-like small phosphatase 4b)
- SSP5 (SCP1-like small phosphatase 5)
